Beta 2-microglobulinuria
Homo sapiens, Human Phenotype Ontology gene annotations

Increased level of beta 2-microglobulins in the urine.

Identifier: HP:0025466
Parent terms: is a Abnormal urine protein level

Genes with this phenotype in their diseases (4):
- PBX1 (PBX homeobox 1): Renal hypoplasia, bilateral (ORPHA:97362, occasional)
- PAX2 (paired box 2): Renal hypoplasia, bilateral (ORPHA:97362, occasional)
- SLC2A2 (solute carrier family 2 member 2): glycogen storage disease due to GLUT2 deficiency (OMIM:227810, 2/3)
- CLCN5 (Cl-/H+ antiporter 5): low molecular weight proteinuria with hypercalciuric nephrocalcinosis (OMIM:308990, 10/10)
